Organism: Xenopus tropicalis
Source: Gene Ontology annotations
Aspect: biological process
Evidence codes: IBA biological aspect of ancestor

Genes annotated directly (3):
- lgals3 (lectin, galactoside-binding, soluble, 3): involved in, IBA
- LOC100496148 (galectin-4): involved in, IBA
- LOC116406955 (galectin-3-like): involved in, IBA

GO term: monocyte chemotaxis
The movement of a monocyte in response to an external stimulus.
Identifier: GO:0002548
Parent terms: is a leukocyte chemotaxis; is a mononuclear cell migration; is a myeloid leukocyte migration
